Organism: Homo sapiens
Source: ChEA3 tissue library, colon
Content: genes co-expressed with the factor in samples of this tissue

Co-expressed genes (300):
ZNF660, DMC1, FAM186A, NANOG, CACNA1A, RP11-169L17.3, WTIP, WHAMMP3, CCDC122, CCDC38, RP11-307A17.2, ZBTB8B, NPAP1, FAM74A4, FAM227A, SSTR2, CYP4F8, SNTN, ZNF382, RP11-483G21.3, RP11-77H9.1, INTU, MYLK3, CFAP251, CYP46A1,
SLC36A2, CCDC144A, ZSCAN30, ZNF383, RHD, CFAP74, KYNU, TPTE2P2, CFAP97D1, FRK, NANOGP1, HTN1, PXMP4, TCTN1, CFAP92, ZNF426, ARHGAP28, MTO1, CACNG8, TNR, TTC7B, ZNF774, GSTT4, ADAM32, ZNF891,
ZNF26, RIPPLY3, CNR2, RSKR, KIF6, FAM241A, SHISA9, ZNF268, CYB5R5, SAG, KIAA2012, TSPAN10, ZNF333, TP63, FGF13, SLC35E3, RP11-266L9.1, SUCLG2P4, RP5-1000K24.2, ZFP82, FBXW12, GALR1, TMEM213, CFAP69, SLC19A4P,
PDE11A, HNRNPA1P54, ZNF527, USP8, EIF3EP2, CCDC30, SCD5, WDPCP, ZNF562, SRGAP1, PLEKHA5, KIR3DX1, ZNF430, FAM228B, KLRD1, AP1M1, SLITRK5, ASPA, MAGI2, CTD-2554C21.2, PKD1L2, CFAP107, KCNB1, RPS6KA5, MCF2L2,
TRPM3, FAM221B, SLFN12L, NKAP, ZNF445, RGSL1, ASB3, PMCHL2, ATXN3, TOGARAM2, FTO, OR11A1, UNC80, FAM221A, AC008132.13, MIPOL1, PGBD4, LLNLF-187D8.1, AP002962.1, RP11-624J6.2, CYP1A2, CHST12, TERB1, LAMB4, MTRFR,
CLN5, SPATA6L, ZNF101, CCL16, ZNF726, PAAF1, WHAMMP2, CA5B, AP006285.1, AP006285.2, ZNF793, RP5-1198O20.5, CEP43, HELB, TPH2, NTRK3, SPTLC3, RP11-74M13.4, TCF23, CEP41, ANKRD20A3P, ZNF667, FAM47E, ZNF529, SLC7A14,
NEDD4, DYNAP, RP1L1, MYCBPAP, HINFP, GRM1, KCNV1, SRD5A1, SLC4A8, CTB-167G5.6, OR7D2, ZNF385C, C2orf81, SPATA17, ZNF506, ZNF675, HYDIN, SLC1A6, PLEKHD1, CFAP221, AC027612.3, ZNF850, SCRG1, PLA2G2C, TMEM192,
KIAA1210, CTC-539A10.7, BMPR1B, SHC4, MORN3, GTF2IP7, CTD-2521M24.4, FBXO15, LDHAL6CP, C1orf87, RORB, ZNF431, NME7, CRPPA, IQCF3, ZNF530, OPA3, FRRS1L, GRM6, ZNF8, TCAF2, RP13-130D24.1, CCDC144BP, ZNF559, EYS,
TRMT9B, PCDHA4, MTHFD2P1, RP1, CCDC125, POU5F2, ZNF765, ZNF280D, RP11-390M11.1, RPAP2, ERVW-1, TRAPPC3L, GBP6, RP11-586D19.1, TRIM73, ZC3H11D, BEND2, ZFP42, PRAMEF14, TMPRSS11B, AL022344.2, CDH18, SEC14L6, ASB18, ZNF826P,
CA6, ZKSCAN3, ACBD7, RP11-58E21.1, HSP90AB7P, MYO15A, NIFKP4, DNAJB7, FAM153CP, AP4S1, XKR5, NPFFR1, WDR31, CACNB4, DENND2C, AKR1B15, YWHAQP5, RP11-678L1.1, ORC4, ZNF791, CSMD3, TMEM78, SNX31, GTF2IP11, AS3MT,
PPP5D1P, PHACTR3, KIAA1328, MLANA, RP5-859M6.1, OPRM1, EFCAB6, ZNF471, PSG6, P2RX5-TAX1BP3, ANKRD20A19P, VWA5B1, GABPB2, KLF8, BPIFA4P, DRAXIN, C2orf92, RNF115, STK33, A2ML1, LCLAT1, C8orf34, DRC8, AL023806.1, CATSPERG,
RP11-304C16.3, ZBTB8A, PPIAL4G, C10orf67, RBM22P2, RNFT2, PPM1K, TMEM116, RILPL1, NXNL2, ADGRD2, TMEM212, PINLYP, CYP27C1, SLC26A8, NEGR1, ZNF500, CYSLTR1, HTN3, CEACAM22P, OLA1P3, ARL10, SVOP, ZDHHC15, SV2B

Transcription factor: ZNF829 (zinc finger protein 829)
